Focal adhesion kinase 1 (FAK)
Therapeutic Target Database, clinical trial target

Gene: PTK2
Synonyms: pp125FAK; p125FAK; Protein-tyrosine kinase 2; Protein phosphatase 1 regulatory subunit 71; PPP1R71; Focal adhesion kinase-related nonkinase; FRNK; FAK1; FADK 1; FADK
Class: Kinase
EC number: EC 2.7.10.2
Function: Required for early embryonic development and placenta development. Required for embryonic angiogenesis, normal cardiomyocyte migration and proliferation, and normal heart development. Regulates axon growth and neuronal cell migration, axon branching and synapse formation; required for normal development of the nervous system. Plays a role in osteogenesis and differentiation of osteoblasts. Functions in integrin signal transduction, but also in signaling downstream of numerous growth factor receptors, G-protein coupled receptors (GPCR), EPHA2, netrin receptors and LDL receptors. Forms multisubunit signaling complexes with SRC and SRC family members upon activation; this leads to the phosphorylation of additional tyrosine residues, creating binding sites for scaffold proteins, effectors and substrates. Regulates numerous signaling pathways. Promotes activation of phosphatidylinositol 3-kinase and the AKT1 signaling cascade. Promotes activation of MAPK1/ERK2, MAPK3/ERK1 and the MAP kinase signaling cascade. Promotes localized and transient activation of guanine nucleotide exchange factors (GEFs) and GTPase-activating proteins (GAPs), and thereby modulates the activity of Rho family GTPases. Signaling via CAS family members mediates activation of RAC1. Recruits the ubiquitin ligase MDM2 to P53/TP53 in the nucleus, and thereby regulates P53/TP53 activity, P53/TP53 ubiquitination and proteasomal degradation. Phosphorylates SRC; this increases SRC kinase activity. Phosphorylates ACTN1, ARHGEF7, GRB7, RET and WASL. Promotes phosphorylation of PXN and STAT1; most likely PXN and STAT1 are phosphorylated by a SRC family kinase that is recruited to autophosphorylated PTK2/FAK1, rather than by PTK2/FAK1 itself. Promotes phosphorylation of BCAR1; GIT2 and SHC1; this requires both SRC and PTK2/FAK1. Promotes phosphorylation of BMX and PIK3R1. Isoform 6 (FRNK) does not contain a kinase domain and inhibits PTK2/FAK1 phosphorylation and signaling. Its enhanced expression can attenuate the nuclear accumulation of LPXN and limit its ability to enhance serum response factor (SRF)-dependent gene transcription. Non-receptor protein-tyrosine kinase that plays an essential role in regulating cell migration, adhesion, spreading, reorganization of the actin cytoskeleton, formation and disassembly of focal adhesions and cell protrusions, cell cycle progression, cell proliferation and apoptosis.

Drugs by highest clinical status
Phase 2: VS-6063 (inhibitor)
Phase 1: BI-853520 (modulator); PF-562271 (inhibitor); VS-4718 (inhibitor); GSK-2256098 (inhibitor); CEP-37440 (modulator); IN10018
Patented: 1,2,4-triazolo[1,5a]pyridine derivative 1 (inhibitor)
Investigative: PMID23414845C30 (inhibitor); PF-228 (inhibitor); BMS-536924 (inhibitor)
